deep blastomere
Danio rerio, Alliance of Genome Resources curated wild-type expression

Cells (completely cleaved), located underneath the superficial blastomeres and internal to the marginal blastomeres.

Identifier: ZFA:0001473
Synonyms: deep blastomeres
Parent terms: is a blastomere
Aspect: zebrafish anatomy

Genes expressed here (15):
- fat1a (FAT atypical cadherin 1a): (Blastula:Dome, RNA in situ) PMID:15749076
- aplnra (apelin receptor a): (Blastula:Sphere, RNA in situ) PMID:17085078; (Blastula:Dome, RNA in situ) PMID:17085078; 2 more
- admp (anti-dorsalizing morphogenic protein): (Blastula:Dome, RNA in situ) PMID:11862464
- eif4g2a (eukaryotic translation initiation factor 4, gamma 2a): (Blastula:Dome, RNA in situ) PMID:26700682
- hspb1 (heat shock protein family B (small) member 1): (Blastula:Sphere, RNA in situ) PMID:18037593
- prr12b (proline rich 12b): (Blastula:Dome, RNA in situ) PMID:38674426
- galnt18a (UDP-N-acetyl-alpha-D-galactosamine:polypeptide N-acetylgalactosaminyltransferase 18a): (Blastula:1k-cell, RNA in situ) PMID:25026003
- gja1b (gap junction protein alpha 1b): (Cleavage:64-cell, RNA in situ) PMID:15895415
- cxcr4b (C-X-C motif chemokine receptor 4b): (Blastula:1k-cell, RNA in situ) PMID:11731248
- mex3b (mex-3 RNA binding family member B): (Blastula:Dome, RNA in situ) PMID:26700682
- trim46a (tripartite motif containing 46a): (Blastula:Sphere, RNA in situ) PMID:33717417
- cyp26c1 (cytochrome P450 family 26 subfamily C member 1): (Blastula:Sphere, RNA in situ) PMID:15979416
- pou5f3 (POU domain, class 5, transcription factor 3): (Blastula:High, RNA in situ) PMID:7669688
- sox19a (SRY-box transcription factor 19a): (Blastula:Dome, RNA in situ) PMID:26700682
- bty (bloodthirsty): (Blastula:256-cell, RNA in situ) PMID:15890331; (Blastula:Sphere, RNA in situ) PMID:15890331
